Disease: Leydig cell tumor
Species: Saccharomyces cerevisiae S288C
Database: Alliance of Genome Resources disease annotations
Description: A sex cord-gonadal stromal tumor that secretes testosterone characterized by excessive proliferation of Leydig cells located in ovary or testicle.
Identifier: DOID:2696
Synonyms: interstitial cell tumor; interstitial cell tumors; Leydig cell neoplasm
Parent terms: is a sex cord-gonadal stromal tumor
Evidence codes: IEA electronic annotation

Associated genes (1):
- HSL7 (protein arginine N-methyltransferase): marker via orthology, IEA based on PRMT5 (Hsa)
